Organism: Homo sapiens
Source: GeneSigDB
Tissue: Ovarian
Study organism: Human
Platform: Custom cDNA Array
Source paper: PMID 14522886, Table11

Genes (42):
- PGK1 (phosphoglycerate kinase 1)
- CCT5 (chaperonin containing TCP1 subunit 5)
- ITGB1 (integrin subunit beta 1)
- TCF4 (transcription factor 4)
- PLPP2 (phospholipid phosphatase 2)
- HOXB5 (homeobox B5)
- ARPC1B (actin related protein 2/3 complex subunit 1B)
- CORO1C (coronin 1C)
- RUVBL1 (RuvB like AAA ATPase 1)
- CHD3 (chromodomain helicase DNA binding protein 3)
- MDH1 (malate dehydrogenase 1)
- RBP1 (retinol binding protein 1)
- LTF (lactotransferrin)
- HSPG2 (heparan sulfate proteoglycan 2)
- TXNRD1 (thioredoxin reductase 1)
- AK3 (adenylate kinase 3)
- SON (SON DNA and RNA binding protein)
- AREG (amphiregulin)
- PCBP2 (poly(rC) binding protein 2)
- GLUD1 (glutamate dehydrogenase 1)
- HMMR (hyaluronan mediated motility receptor)
- GLDC (glycine decarboxylase)
- CCNB2 (cyclin B2)
- DEK (DEK proto-oncogene)
- PCNA (proliferating cell nuclear antigen)
- OAT (ornithine aminotransferase)
- REST (RE1 silencing transcription factor)
- NFYC (nuclear transcription factor Y subunit gamma)
- PSMD10 (proteasome 26S subunit, non-ATPase 10)
- NCOR1 (nuclear receptor corepressor 1)
- RAB10 (RAB10, member RAS oncogene family)
- GAD1 (glutamate decarboxylase 1)
- ARPC5 (actin related protein 2/3 complex subunit 5)
- MMP11 (matrix metallopeptidase 11)
- BUB1 (BUB1 mitotic checkpoint serine/threonine kinase)
- CTNNA2 (catenin alpha 2)
- DLD (dihydrolipoamide dehydrogenase)
- CCT4 (chaperonin containing TCP1 subunit 4)
- ELOA (elongin A)
- ANLN (anillin, actin binding protein)
- LTB (lymphotoxin beta)
- TXK (TXK tyrosine kinase)

Signature: Ovarian_Moreno-Bueno03_66genes
Table 1 Genes differentially expressed in endometrial carcinomas (P  0.05)
